congenital myasthenic syndrome 15
Rattus norvegicus, Alliance of Genome Resources disease annotations

A congenital myasthenic syndrome characterized by onset of progressive fatigable proximal muscle weakness in childhood that has material basis in compound heterozygous mutation in the ALG14 gene on chromosome 1p21.

Identifier: DOID:0110658
Synonyms: CMS15; CMSWTA; congenital myasthenic syndrome 15 without tubular aggregates; congenital myasthenic syndrome without tubular aggregates
Parent terms: is a autosomal recessive disease; is a congenital myasthenic syndrome
Evidence codes: IEA electronic annotation

Associated genes (1):
- Alg14 (ALG14, UDP-N-acetylglucosaminyltransferase subunit): implicated via orthology, IEA based on ALG14 (Hsa)
